Organism: Homo sapiens
Source: Harmonizome dataset Pathway Commons Protein-Protein Interactions
Set type: interacting protein
Association: protein-protein associations from low-throughput or high-throughput protein-protein interaction data
Measurement: association by data aggregation

Genes (1435):
AAK1, AAMP, AARS1, ABCD3, ABCE1, ABCF1, ACACA, ACACB, ACADM, ACAT1, ACLY, ACO2, ACOT13, ACOT8, ACOX1, ACP1, ACSM3, ACTA2, ACTB, ACTBL2, ACTC1, ACTL6A, ACTN1, ACTN4, ACTR2,
ACTR3, ADAMTSL4, ADRB2, AFDN, AGFG1, AGL, AGO1, AGO2, AGO3, AGRN, AHCY, AHNAK, AHSA1, AIFM1, AIMP1, AIMP2, AK2, AKR1C1, AKR7A2, ALB, ALDH18A1, ALDH1B1, ALDH2, ALDH3A2, ALDH9A1,
ALDOA, ALDOC, ALYREF, AMPD1, ANAPC1, ANK2, ANKFY1, ANKHD1, ANKRD17, ANP32A, ANP32B, ANXA1, ANXA2, ANXA4, ANXA7, AP2A1, AP2A2, AP2B1, AP2M1, AP2S1, APOB, APOBEC3B, APOBEC3C, APOE, APRT,
ARCN1, ARF1, ARF5, ARF6, ARFGEF2, ARG1, ARHGEF1, ARL2, ARPC3, ARPC4, ASAH1, ASNS, ATAD3A, ATG16L1, ATG3, ATG4A, ATG4B, ATG7, ATP1A1, ATP1A2, ATP2A2, ATP5F1A, ATP5F1B, ATP5F1C, ATP5ME,
ATP5MG, ATP5PO, ATP6V1B2, ATP6V1G2, ATXN2L, AURKA, AURKB, AZGP1, AZI2, BAG2, BAG4, BAG6, BCAP31, BCAS2, BCKDHA, BCL2L2-PABPN1, BEND5, BLVRB, BMP2K, BOLA2, BRIX1, BROX, BUB3, BYSL, BZW2,
C18orf32, C1QBP, C8orf33, CACYBP, CAD, CALCOCO2, CALM1, CALML5, CALR, CAMK1D, CAMK2D, CAMK2G, CAMKK2, CAND1, CANX, CAP1, CAPN1, CAPNS1, CAPRIN1, CAPZA1, CAPZB, CARM1, CAT, CAVIN1, CBL,
CBR3, CBS, CBX3, CCAR1, CCNT1, CCT2, CCT3, CCT4, CCT5, CCT6A, CCT7, CCT8, CD2AP, CDC42, CDC5L, CDCA4, CDK1, CDK3, CDK4, CDSN, CELF2, CFL1, CHCHD3, CHD4, CHLSN,
CHMP2A, CHMP4B, CHTOP, CIRBP, CIZ1, CKAP4, CKAP5, CKB, CLIC1, CLIC2, CLIC5, CLINT1, CLNS1A, CLTA, CLTB, CLTC, CLTCL1, CNBP, CNN2, CNN3, CNOT1, COA6, COASY, COL8A1, COMT,
COPA, COPB1, COPB2, COPE, COPS5, COPS6, CORO1B, CORO1C, COXFA4, CPAP, CPNE1, CPSF1, CPSF6, CPSF7, CRK, CRKL, CSE1L, CSNK1A1, CSNK2A1, CSNK2A2, CSNK2B, CSTA, CSTB, CTPS1, CTSA,
CTSD, CTSH, CUL1, CUL2, CUL3, CUL4A, CUL4B, CUL5, CUL9, CYP2C8, CYP4Z2P, DAB2, DAP3, DARS1, DAZAP1, DBN1, DCD, DCUN1D1, DDB1, DDOST, DDR1, DDX1, DDX17, DDX18, DDX20,
DDX21, DDX24, DDX27, DDX39B, DDX3X, DDX41, DDX42, DDX47, DDX5, DDX6, DECR1, DENND3, DGAT2L7P, DHX15, DHX16, DHX30, DHX36, DHX57, DHX8, DHX9, DIAPH1, DIMT1, DKC1, DLAT, DLD,
DLST, DNAAF4, DNAJA1, DNAJA2, DNAJB1, DNAJC10, DNAJC13, DNAJC7, DNM2, DNMT1, DOCK7, DOK1, DOK7, DPF2, DRG1, DSC1, DSC2, DSG1, DSG4, DSP, DST, DUT, DYNC1H1, DYNC1I2, DYNC1LI1,
DYNC1LI2, DYNLL1, EBNA1BP2, ECH1, ECPAS, EDC4, EEA1, EED, EEF1A1, EEF1A2, EEF1B2, EEF1D, EEF1E1, EEF1G, EEF2, EFTUD2, EGFR, EIF2AK2, EIF2S1, EIF2S3, EIF3A, EIF3B, EIF3C, EIF3D, EIF3E,
EIF3F, EIF3G, EIF3H, EIF3I, EIF3K, EIF3L, EIF4A1, EIF4A3, EIF4E, EIF4G1, EIF4G2, EIF4H, EIF5, EIF5A, EIF5A2, EIF5B, EIF6, ELAVL1, EMD, EMG1, ENO1, ENO2, EPB41, EPDR1, EPN1,
EPPK1, EPRS1, EPS15, EPS15L1, ERH, ERLIN1, ERLIN2, ESD, ESYT1, ESYT2, ETF1, EVPL, EWSR1, EXOSC1, EXOSC10, EXOSC2, EXOSC3, EXOSC4, EXOSC9, EZR, F7, F8, FAM120A, FAM91A1, FARSB,
FASN, FAU, FBL, FBXO22, FDFT1, FEN1, FER, FERMT3, FKBP4, FLCN, FLG, FLG2, FLII, FLNA, FLNB, FLNC, FLOT1, FLOT2, FN1, FNIP1, FOXK1, FOXK2, FSCN1, FTO, FTSJ3,
FUBP1, FUBP3, FUS, FYCO1, G3BP1, G3BP2, G6PD, GABARAP, GABARAPL1, GABARAPL2, GAK, GALE, GALK1, GANAB, GAPDH, GAR1, GARS1, GART, GCN1, GDI2, GEMIN4, GEMIN5, GFAP, GGH, GLA,
GLO1, GLRX3, GLUD1, GM2A, GMDS, GMPPA, GMPS, GNAI3, GNB1L, GNL3, GOLGA2, GOLGA7, GOLGB1, GP1BB, GPC4, GPC6, GPI, GPRC5A, GRB2, GRPEL1, GRSF1, GRWD1, GSK3A, GSK3B, GSN,
GSTK1, GSTO1, GSTP1, GTF2B, GTF2I, GTF3C3, GTPBP4, GUCY2F, GYG1, GYS1, H1-0, H1-1, H1-10, H1-2, H1-4, H1-5, H2AC1, H2AC4, H2AZ2, H2BC11, H2BC12L, H2BC13, H2BC21, H3-4, H4C6,
HACD3, HADHA, HADHB, HAT1, HBA2, HBE1, HBG1, HBG2, HBZ, HCFC1, HCFC2, HDAC1, HDAC6, HDGF, HEATR1, HEBP1, HERC2, HIP1, HIP1R, HK2, HLA-B, HMGA1, HMGB1, HMGB2, HNRNPA0,
HNRNPA1, HNRNPA2B1, HNRNPA3, HNRNPAB, HNRNPC, HNRNPCL1, HNRNPD, HNRNPDL, HNRNPF, HNRNPH1, HNRNPH2, HNRNPH3, HNRNPK, HNRNPL, HNRNPM, HNRNPR, HNRNPU, HNRNPUL1, HNRNPUL2, HP1BP3, HPRT1, HRNR, HSD17B10, HSD17B4, HSDL2,
HSP90AA1, HSP90AA2P, HSP90AB1, HSP90AB2P, HSP90B1, HSPA1B, HSPA1L, HSPA4, HSPA4L, HSPA5, HSPA6, HSPA7, HSPA8, HSPA9, HSPB1, HSPD1, HSPE1, HSPG2, HSPH1, HTATSF1, HUWE1, HYOU1, IARS1, IDI1, IDS,
IGF2BP1, IGF2BP2, IGF2BP3, IGF2R, IGHG1, IGHG2, IGHM, IGKV1-5, IKBKE, ILF2, ILF3, ILK, IMMT, IMPDH2, INPPL1, IPO4, IPO5, IPO7, IQCB1, IQGAP1, IQGAP2, IQSEC1, IRGQ, IRS4, IST1,
ITGA4, ITGA5, ITGAV, ITGB1, ITGB4, ITSN2, JUN, JUP, KANK2, KARS1, KAT2A, KBTBD6, KCNH2, KEAP1, KHDRBS1, KHSRP, KIDINS220, KIF2C, KLB, KLHL12, KPNA2, KPNB1, KRT1, KRT10, KRT13,
KRT14, KRT15, KRT16, KRT17, KRT18, KRT19, KRT24, KRT27, KRT3, KRT31, KRT32, KRT33B, KRT35, KRT4, KRT5, KRT6A, KRT6B, KRT6C, KRT7, KRT71, KRT73, KRT75, KRT76, KRT77, KRT78,
KRT8, KRT80, KRT81, KRT82, KRT85, KRT9, KTN1, KYAT3, LAMB2, LANCL1, LARP1, LARP4B, LARS1, LASP1, LCP1, LDHA, LDHB, LETM2, LGALS1, LGALS3BP, LGALS7B, LGMN, LGR4, LIMA1, LIN7A,
LLGL1, LMNA, LMNB1, LONP1, LRBA, LRPPRC, LRRC15, LRRC47, LRRC59, LSM12, LSM2, LSM3, LTV1, LUC7L2, LYAR, LYPLA1, LYPLA2, LYZ, MACF1, MACROD1, MACROH2A1, MAGOH, MAP1A, MAP1B, MAP1LC3A,
MAP1LC3B, MAP1S, MAP3K11, MAP4, MAP7, MAP7D1, MAPK1, MAPK14, MAPK8, MAPRE1, MARK1, MARK2, MARK3, MARK4, MARS1, MAT2A, MATR3, MBNL1, MCCC1, MCCC2, MCM2, MCM3, MCM4, MCM5, MCM6,
MCM7, MDH2, MDN1, MELK, MEMO1, MET, MIF, MKI67, MLEC, MMP2, MOV10, MPP1, MPP2, MRE11, MRPL12, MRPL13, MRPL19, MRPL43, MRPS11, MRPS14, MRPS22, MRPS23, MRPS27, MRPS28, MRPS34,
MRPS6, MRTO4, MSH6, MSN, MTAP, MTHFD1, MTHFD1L, MTPN, MTREX, MVP, MYBBP1A, MYCBP2, MYH10, MYH9, MYL12B, MYL4, MYL6, MYO18A, MYO1B, NAA15, NAA38, NACA, NAP1L1, NAP1L4, NAPA,
NAPG, NARS1, NAT10, NBR1, NCBP1, NCOA5, NCOA7, NDUFA2, NDUFA5, NDUFA9, NDUFS1, NDUFS3, NDUFV2, NECAP2, NEDD4, NEDD8, NEK1, NEK9, NFKB1, NHP2, NIF3L1, NIP7, NIPSNAP1, NIPSNAP2, NKRF,
NME1, NME2, NOC3L, NOM1, NONO, NOP2, NOP56, NOP58, NPM1, NQO1, NQO2, NSMAF, NSUN2, NTPCR, NUAK1, NUCLEOLIN, NUDC, NUDT1, NUDT16L1, NUDT21, NUFIP2, NUMA1, NUP155, NUP205, NUP210,
NUP214, NUP88, NUP93, NXF1, OAT, OGT, OLA1, P4HB, PA2G4, PABPC1, PABPC4, PABPN1, PACS1, PAFAH1B2, PAFAH1B3, PAICS, PAIP2, PAN2, PARP1, PC, PCBD1, PCBP1, PCBP2, PCCA, PCCB,
PCM1, PCMT1, PCNA, PDAP1, PDCD10, PDCD5, PDCD6, PDCD6IP, PDHA1, PDHB, PDIA3, PDIA4, PDIA6, PDLIM5, PDPK1, PDXK, PEBP1, PEF1, PELP1, PES1, PFDN2, PFKL, PFKP, PFN1, PFN2,
PGAM2, PGAM5, PGK1, PHB1, PHB2, PHF5A, PHGDH, PI4KA, PICALM, PIGK, PIK3R2, PIM1, PIN1, PIP, PKM, PKN1, PKN2, PKP1, PLEC, PLOD1, PLOD3, PLRG1, PLS3, PMVK, PNP,
POF1B, POFUT2, POLR1A, POLR1C, POLR2A, POLR2C, POLR2E, POU5F1, PPA1, PPIA, PPID, PPIH, PPIL1, PPL, PPP1CA, PPP1CB, PPP1CC, PPP2CA, PPP2CB, PPP2R1A, PPP2R1B, PPP2R2B, PPP3CB, PPP4C, PPT1,
PRDX1, PRDX2, PRDX3, PRDX4, PRDX6, PRH2, PRKAA1, PRKAA2, PRKAB1, PRKAB2, PRKACA, PRKAG1, PRKAG2, PRKAR2A, PRKCA, PRKCB, PRKCD, PRKCI, PRKCSH, PRKCZ, PRKDC, PRMT1, PRMT5, PRPF19, PRPF3,
PRPF38B, PRPF39, PRPF4, PRPF40A, PRPF6, PRPF8, PRPH, PRPS2, PRRC2C, PRSS1, PSD4, PSMA1, PSMA2, PSMA3, PSMA4, PSMA5, PSMA6, PSMA7, PSMB1, PSMB2, PSMB3, PSMB4, PSMB5, PSMB6, PSMC1,
PSMC2, PSMC3, PSMC4, PSMC5, PSMC6, PSMD1, PSMD11, PSMD12, PSMD13, PSMD2, PSMD3, PSMD4, PSMD9, PSME3, PSMG1, PSMG2, PSPC1, PTBP1, PTGES3, PTK2B, PTPN11, PTPN23, PUF60, PUM1, PURA,
PWP1, PYCR1, PYGL, QARS, QKI, QPCT, R3HCC1, RAB10, RAB11B, RAB11FIP5, RAB15, RAB1A, RAB33B, RAB35, RAB39A, RAB3GAP2, RAB5C, RAB7A, RAC1, RAC2, RACK1, RAD50, RAE1, RALY, RAN,
RANBP1, RANBP2, RANBP6, RANGAP1, RAP1B, RAP2B, RARS1, RASSF1, RASSF5, RAVER1, RBBP4, RBBP6, RBBP7, RBM12, RBM12B, RBM14, RBM15, RBM15B, RBM22, RBM25, RBM28, RBM3, RBM34, RBM39, RBM4,
RBM4B, RBM7, RBMX, RBMXL1, RBMXL2, RCBTB1, RCC1, RCC2, RCN2, RDX, RECQL4, RFC1, RFC2, RFC4, RFC5, RNH1, RNMT, RNPS1, RO60, RPA1, RPA2, RPF2, RPL10, RPL10A, RPL10L,
RPL11, RPL12, RPL13, RPL13A, RPL14, RPL15, RPL17, RPL18, RPL18A, RPL19, RPL21, RPL22, RPL23, RPL23A, RPL24, RPL26, RPL26L1, RPL27, RPL27A, RPL28, RPL29, RPL3, RPL30, RPL31, RPL32,
RPL34, RPL35, RPL35A, RPL36, RPL37A, RPL38, RPL4, RPL5, RPL6, RPL7, RPL7A, RPL7L1, RPL8, RPLP0, RPLP1, RPLP2, RPN1, RPN2, RPS10, RPS11, RPS12, RPS13, RPS14, RPS15, RPS15A,
RPS16, RPS17, RPS18, RPS19, RPS2, RPS20, RPS21, RPS23, RPS24, RPS25, RPS26, RPS27, RPS27L, RPS28, RPS29, RPS3, RPS3A, RPS4X, RPS5, RPS6, RPS6KA1, RPS6KA3, RPS6KA4, RPS6KA6, RPS7,
RPS8, RPS9, RPSA, RPTN, RRBP1, RRP1, RRS1, RSL1D1, RSU1, RTCB, RTRAF, RUVBL1, RUVBL2, S100A11, S100A16, S100A7, S100A8, S100A9, SACK1H, SAFB, SAFB2, SAMHD1, SAR1A, SAR1B, SART3,
SCAP, SCRIB, SDCBP, SDHA, SDHB, SEC22B, SEC23A, SEC23B, SEC24A, SEC24B, SEC24C, SEC31A, SEC61A1, SEC61B, SEPTIN2, SEPTIN7, SEPTIN9, SERBP1, SERPINB12, SERPINB13, SERPINB2, SERPINB3, SERPINB4, SERPINH1, SERTAD4,
SET, SF1, SF3A1, SF3A3, SF3B1, SF3B2, SF3B3, SF3B4, SFN, SFPQ, SGO2, SGPL1, SHC1, SHMT1, SIK2, SIK3, SIPA1, SKA1, SKA2, SKA3, SLC16A1, SLC25A1, SLC25A13, SLC25A3, SLC25A5,
SLC25A6, SLC2A1, SLC3A2, SLIRP, SLK, SMAD3, SMAP2, SMARCA4, SMARCA5, SMARCB1, SMARCC1, SMARCC2, SMC1A, SMC2, SMC4, SMCHD1, SNAP23, SND1, SNRNP200, SNRNP27, SNRNP40, SNRNP70, SNRPA, SNRPA1, SNRPB,
SNRPB2, SNRPC, SNRPD1, SNRPD2, SNRPD3, SNRPE, SNRPF, SNRPG, SNU13, SNX3, SPR, SPTAN1, SPTBN1, SQSTM1, SRI, SRM, SRP14, SRP9, SRPK1, SRPX, SRRM2, SRRT, SRSF1, SRSF10, SRSF11,
SRSF2, SRSF3, SRSF4, SRSF5, SRSF6, SRSF7, SRSF9, SSB, SSBP1, SSR4, SSRP1, ST13, STAT5B, STAU1, STBD1, STIP1, STK10, STK3, STK33, STK4, STMN1, STOM, STON2, STRAP, STRBP,
STX4, STXBP3, SUB1, SUGP2, SUPT16H, SUPT5H, SURF4, SYK, SYNCRIP, TAF15, TAGLN2, TANK, TARDBP, TARS1, TBC1D15, TBC1D2B, TBK1, TBKBP1, TCERG1, TCP1, TECR, TEFM, TENM3, TEX10, TF,
TFAM, TFG, TFRC, TGM1, TGM2, TGM3, THOC2, THOC6, TIA1, TIAL1, TIMM50, TK1, TKT, TLN1, TMC1, TMED10, TMED2, TMED9, TMEM160, TMPO, TNIK, TNK1, TNK2, TNPO1, TNRC6B,
TOMM34, TOP1, TOP2A, TP53BP1, TPI1, TPM3, TPR, TRA2A, TRAP1, TRIM21, TRIM28, TRIM41, TRIM45, TSLIG3A, TSR1, TSR2, TTBK2, TTC9C, TTLL12, TTN, TUBA1B, TUBA1C, TUBA3C, TUBA4A, TUBB,
TUBB1, TUBB2A, TUBB3, TUBB4B, TUBB6, TUFM, TUT4, TXN, TYMS, U2AF1, U2AF2, U2SURP, UBA5, UBA52, UBAP2L, UBASH3B, UBC, UBE2L3, UBE2M, UBE2N, UBL5, UCK2, ULK3, UNC80, UPF1,
USP15, USP39, UTP18, UTRN, VAMP8, VAPA, VARS1, VASP, VCAM1, VCL, VCP, VDAC1, VDAC2, VIM, VPS26A, VPS28, VPS35, VSIG8, VTA1, VTN, WBP2, WDFY3, WDR11, WDR36, WDR45B,
WDR48, WDR5, WDR62, WDR77, XPNPEP3, XPO1, XPO5, XRCC5, XRCC6, XRN2, YAE1, YARS1, YBEY, YBX1, YBX3, YES1, YLPM1, YTHDC2, YTHDF2, YWHAB, YWHAE, YWHAG, YWHAH, YWHAQ, YWHAZ,
ZC3H4, ZC3HAV1, ZC3HAV1L, ZCCHC8, ZNF207, ZNF326, ZNF510, ZNF638, ZW10, ZYX

Gene list: KRT2
keratin 2, type II. The protein encoded by this gene is a member of the keratin gene family. The type II cytokeratins consist of basic or neutral proteins which are arranged in pairs of heterotypic keratin chains coexpressed during differentiation of simple and stratified epithelial tissues. This type II cytokeratin is expressed largely in the upper spinous layer of epidermal keratinocytes and mutations in this gene have been associated with bullous congenital ichthyosiform erythroderma. The type II cytokeratins are clustered in a region of chromosome 12q12-q13. [provided by RefSeq, Jul 2008] (NCBI Entrez Gene Database, 3849)
Link: http://www.ncbi.nlm.nih.gov/gene/3849
